positive regulation of toll-like receptor 4 signaling pathway (GO:0034145)
Mus musculus, miEAA, GO Annotations indirect mature

microRNAs (38):
- mmu-miR-466h-5p
- mmu-miR-877-5p
- mmu-miR-292a-5p
- mmu-miR-3085-3p
- mmu-miR-216a-5p
- mmu-miR-466m-5p
- mmu-miR-466f-5p
- mmu-miR-465c-5p
- mmu-miR-466q
- mmu-miR-425-5p
- mmu-miR-155-5p
- mmu-miR-466l-5p
- mmu-miR-466f
- mmu-miR-142a-3p
- mmu-miR-21a-5p
- mmu-miR-362-3p
- mmu-miR-201-5p
- mmu-miR-466d-5p
- mmu-miR-129-2-3p
- mmu-miR-30e-5p
- mmu-miR-3064-5p
- mmu-miR-466i-5p
- mmu-miR-216b-5p
- mmu-miR-465b-5p
- mmu-miR-466n-5p
- mmu-miR-466j
- mmu-miR-124-3p
- mmu-miR-466k
- mmu-miR-669m-5p
- mmu-miR-290a-5p
- mmu-miR-433-3p
- mmu-miR-212-3p
- mmu-miR-1896
- mmu-miR-342-3p
- mmu-miR-329-3p
- mmu-miR-465a-5p
- mmu-miR-129-1-3p
- mmu-miR-129-5p
